Promops centralis: curated Gene Ontology annotations
Source: UniProt-GOA
Evidence codes: ISS sequence or structural similarity

mitochondrial inner membrane (cellular component, GO:0005743)
- MT-CYB (Cytochrome b): located in, ISS
